Gene list: HP_HYPOPLASTIC_SACRUM
Species: Homo sapiens
Database: MSigDB 2026.2.Hs, Human Phenotype Ontology
Description: Hypoplastic sacrum. A developmental defect characterized by undergrowth of the sacrum, which is a large, triangular bone at the base of the spine that forms by the fusing of the sacral vertebrae (S1-S5). [PMID:15350034]
Exact source: HP:0004590

Members (7):
FANCL, FAAP100, POC1A, TRIP11, ROR2, RPS19, TP63
